# NR1I2

Organism: Homo sapiens
Source: Enrichr library Transcription Factor PPIs
Set type: proteins that physically interact with the named protein or belong to its complex

Genes (33):
SDF4, TFAP2C, NUCB2, ACTN2, PPARGC1A, ESR1, SRC, HSP90AA1, RXRA, NCOR1, UBC, EIF3I, CDK2, RXRB, NCOA1, PSMC5, POU1F1, CHMP1A, NCOA6, SUMO2, HSP90AB1, SUMO1, TADA3, NCOA3, MAPK7,
SUMO3, ATP6AP1, FGR, SIRT1, NFATC4, NCOA2, RXRG, PRMT1
